Organism: Danio rerio
Source: ZFIN single-gene phenotypes, by affected structure or process
Aspect: biological process

Genes whose perturbation gives this phenotype (1):
- eif2b3 (eukaryotic translation initiation factor 2B subunit gamma): (disrupted) eif2b3<ck156a/ck156a> ZDB-PUB-210202-2

Further genes annotated to more specific terms (5):
lamtor4 rraga spi1b slc7a7 nlrc3l

Phenotype: microglia differentiation
The process in which a relatively unspecialized cell acquires specialized features of a microglial cell. Microglia are glial cells that act as the immune cells of the central nervous system. They form part of the supporting structure of this system.
Identifier: GO:0014004
Synonyms: microglial cell differentiation
Parent terms: is a glial cell differentiation; is a macrophage differentiation; part of central nervous system development
Child terms with annotated genes: microglia development (5)
